Organism: Homo sapiens
Source: GenCC gene-disease validity submissions

Genes (1):
- SCN5A (sodium voltage-gated channel alpha subunit 5): definitive (autosomal dominant, Ambry Genetics); definitive (autosomal dominant, ClinGen) PMID:15671429 PMID:17512504; strong (autosomal dominant, Labcorp Genetics (formerly Invitae)) PMID:15466643 PMID:15671429; definitive (autosomal dominant, G2P) PMID:15466643 PMID:15671429

Disease: dilated cardiomyopathy 1E
Identifier: MONDO:0011003
